Organism: Rattus norvegicus
Source: miEAA, miRWalk GO mature

microRNAs (1):
- rno-miR-1-3p

microRNA set: GO0030529 ribonucleoprotein complex
